Organism: Sus scrofa
Source: Gene Ontology annotations
Aspect: molecular function
Evidence codes: IEA electronic annotation

Genes annotated directly (2):
- B4GALNT3 (beta-1,4-N-acetyl-galactosaminyltransferase 3): enables, IEA
- B4GALNT4 (beta-1,4-N-acetyl-galactosaminyltransferase 4): enables, IEA

GO term: N-acetyl-beta-glucosaminyl-derivative 4-beta-N-acetylgalactosaminyltransferase activity
Catalysis of the reaction: an N-acetyl-beta-D-glucosaminyl derivative + UDP-N-acetyl-alpha-D-galactosamine = an N-acetyl-beta-D-galactosaminyl-(1->4)-N-acetyl-beta-D-glucosaminyl derivative + UDP + H+.
Identifier: GO:0033842
Synonyms: N-acetyl-beta-glucosaminyl-glycoprotein 4-beta-N-acetylgalactosaminyltransferase activity
Parent terms: is a acetylgalactosaminyltransferase activity
